# Patent Ductus Arteriosus Familial

Organism: Homo sapiens
Source: DisGeNET, curated associations
Class: Congenital Abnormality

Associated genes (6):
- AGTR1 (angiotensin II receptor type 1): score 0.30; CTD; 2 papers
- NPPA (natriuretic peptide A): score 0.30; CTD; 1 papers
- PTGIS (prostaglandin I2 synthase): score 0.30; CTD; 1 papers
- TFAP2B (transcription factor AP-2 beta): score 0.30; CTD; 2 papers
- TRAF1 (TNF receptor associated factor 1): score 0.30; CTD; 1 papers
- PRDM6 (PR/SET domain 6): score 0.30; CTD; 0 papers

UMLS: C2936170
